Organism: Drosophila melanogaster
Source: FlyEnrichr library GO Biological Process 2018
Set type: genes annotated to a Gene Ontology biological process

Genes (31):
Capr, crb, dachs, dally, Desat1, dlp, dpp, ebi, ex, Fbxl7, Fmr1, ft, Hs6st, jub, lig, Myc, pcm, Pi3K92E, rin, sav, sbb, scrib, sfl, ssp, tkv,
TSG101, Ubx, vito, Wbp2, wts, Zyx

Set: regulation of imaginal disc growth (GO:0045570)
